GO term: positive regulation of cardiac ventricle development
Species: Gallus gallus
Database: Gene Ontology annotations
Description: Any process that activates or increases the frequency, rate or extent of cardiac ventricle development.
Identifier: GO:1904414
Synonyms: up regulation of cardiac ventricle development; up-regulation of cardiac ventricle development; upregulation of cardiac ventricle development
Parent terms: is a positive regulation of developmental process; is a positive regulation of multicellular organismal process; is a regulation of cardiac ventricle development
Regulates: positively regulates cardiac ventricle development
Aspect: biological process
Evidence codes: IEA electronic annotation

Genes annotated directly (1):
- BMPR1A (bone morphogenetic protein receptor type 1A): involved in, IEA
